Phenotype: gamma Kenyon cell
Species: Drosophila melanogaster
Database: FlyBase phenotype annotations (phenotypic class, or the anatomical structure affected)
Description: Mushroom body neuron that innervates the mushroom body vertical and medial lobes in the larva, but is pruned back during early pupal stages to innervate only the gamma lobe in the adult (Lee et al., 1999; Awasaki and Ito, 2004; Awasaki et al., 2006; Truman et al., 2023). The gamma neurons are the first born of the Kenyon cells, generated during embryonic and early larval stages (Lee et al., 1999).
Identifier: FBbt:00100247
Synonyms: gamma KC; gamma neuron; KCg; Kenyon cells (gamma lobe); mushroom body gamma neuron
Parent terms: is a Kenyon cell
Child terms with annotated genes: adult gamma Kenyon cell (2)

Genes whose perturbation gives this phenotype (27):
- Atg6 (Autophagy-related 6): Atg6<1> (adult stage, somatic clone) PMID:25458013
- Atx2 (Ataxin-2): Atx2<X1> (somatic clone) PMID:40757879
- babo (baboon): babo<unspecified> PMID:21131955
- bsk (basket): bsk<LL02244> (adult stage, somatic clone) PMID:31068592; bsk<flp147E> PMID:23264732
- CG9003 (uncharacterized protein): CG9003<indel> (adult stage) PMID:31068592
- chic (chickadee): chic<05205a> (adult stage, somatic clone) PMID:24656828
- Cul1 (Cullin 1): Cul1<EX> (somatic clone, third instar larval stage) PMID:24068890; Cul1<EX> (pupal stage, somatic clone) PMID:24068890
- drosha (drosha): drosha<21K11> (somatic clone) PMID:24474768
- drpr (draper): drpr<Δ5> (pupal stage) PMID:22158613; drpr<Δ5> PMID:16772168; drpr<Δ5> PMID:24361692
- Fmr1 (Fragile X messenger ribonucleoprotein 1): Fmr1<Δ50M> (adult stage, somatic clone) PMID:18321984; Fmr1<Δ50M> (adult stage, somatic clone, conditional) PMID:18321984; Fmr1<Δ50M> (pupal stage, somatic clone) PMID:18321984
- ftz-f1 (ftz transcription factor 1): ftz-f1<ex7> (somatic clone) PMID:21131955
- fuss (fussel): fuss<Df(4)CORL> PMID:22874913
- GlyRS (Glycyl-tRNA synthetase): GlyRS<EX34> (adult stage, somatic clone) PMID:17529987
- Hr39 (Hormone receptor-like in 39): Hr39<C13> (pupal stage) PMID:33758182
- Hr51 (Hormone receptor 51): Hr51<LL04325> (somatic clone) PMID:22921367; Hr51<Z0001> (somatic clone) PMID:22921367; Hr51<X1> (somatic clone) PMID:22921367
- Imp (IGF-II mRNA-binding protein): Imp<G00080.CRISPR-ΔPLD> (adult stage) PMID:31197139; Imp<8> (adult stage, somatic clone) PMID:24656828; Imp<7> (adult stage, somatic clone) PMID:24656828; 1 more
- orion (orion): orion<1> (pupal stage) PMID:33758182
- pasha (partner of drosha): pasha<KO> PMID:24474768
- Pi3K59F (Phosphatidylinositol 3-kinase 59F): Pi3K59F<Δm22> (adult stage, somatic clone) PMID:25458013
- plum (plum): plum<Δ1> (adult stage, somatic clone) PMID:31068592; plum<4-39> (somatic clone) PMID:23664613; plum<Δ1> (somatic clone) PMID:23664613
- SkpA (SKP1-related A): SkpA<1> (pupal stage, somatic clone) PMID:24068890; SkpA<1> (somatic clone, third instar larval stage) PMID:24068890
- slmb (supernumerary limbs): slmb<2> (somatic clone, third instar larval stage) PMID:24068890; slmb<2> (pupal stage, somatic clone) PMID:24068890; slmb<3A1> (pupal stage, somatic clone) PMID:31068592
- tko (technical knockout): tko<3> PMID:17529987
- TrpRS (Tryptophanyl-tRNA synthetase): TrpRS<4> (adult stage, somatic clone) PMID:17529987
- usp (ultraspiracle): usp<unspecified> PMID:21131955
- Uvrag (UV-resistance associated gene): Uvrag<LL03097> (pupal stage, somatic clone) PMID:25458013; Uvrag<B21> (pupal stage, somatic clone) PMID:25458013; Uvrag<LL03097> (adult stage, somatic clone) PMID:31068592; 2 more
- Vps15 (Vacuolar protein sorting 15): Vps15<5> (adult stage, somatic clone) PMID:25458013
